Bilobed right lung
Homo sapiens, Human Phenotype Ontology gene annotations

A developmental defect of pulmonary lobation characterized by the presence of only two lobes of the right lung.

Identifier: HP:0033183
Parent terms: is a Abnormal lung lobation

Genes with this phenotype in their diseases (4):
- RAB34 (RAB34, member RAS oncogene family): orofaciodigital syndrome 20 (OMIM:620718, 1/4)
- FAAP100 (FA core complex associated protein 100): Fanconi anemia complementation group X (OMIM:621258, 1/2)
- CC2D2A (coiled-coil and C2 domain containing 2A): Meckel syndrome 6 (OMIM:612284, 1/11)
- CIROZ (ciliated left-right organizer protein containing ZP-N domains): visceral heterotaxy 14 (OMIM:621080, 1/17)
